algorithm
Homo sapiens, Harmonizome dataset GeneRIF Biological Term Annotations

Set type: biological term
Association: gene-biological term associations from literature-supported statements describing functions of genes
Measurement: association by literature curation

Genes (28):
ADAMTS13, AHR, BAG1, CDKN2A, CYP2C9, CYP3A5, CYP4F2, ERG, F3, F7, F9, FLCN, FN1, IFNL3, IGF1, KLK3, KRAS, MUC16, MYC, PCA3, SDHB, SERPINA1, TMPRSS2, TP53, TRA,
TRB, VKORC1, WFDC2
